Oligodendrocytes in Cerebellum
Homo sapiens, Enrichr library Descartes Cell Types and Tissue 2021

Set type: marker genes of a cell type
Resource: https://descartes.brotmanbaty.org/bbi/human-gene-expression-during-development/

Genes (98):
AGMO, ANKRD20A1, APOD, ARC, ARHGEF3-AS1, ART3, ASB5, ASIC4, B3GNT7, BCAS1, BMP8B, C10orf90, CA10, CCDC26, CFHR5, CHAD, CLDN11, CMTM5, COL11A1, COL20A1, CYP2J2, DBX2, DCAF4L2, DMRT2, ENPP6,
ERBB3, EYA1, FMO3, GAL3ST1, GALNT13, GDF6, GDNF, GDNF-AS1, GPR17, H1-9P, HAPLN1, HMGB1P29, HMX1, HR, KLRC2, KLRC3, KLRC4, KLRC4-KLRK1, KLRK1, KRT18P10, KRT18P11, LGR5, LHFPL3, LHFPL3-AS1, LINC00575,
LINC00901, LINC00924, LINC03124, MAG, MIR219A2, MKRN9P, MOG, MROH9, MYBL1, MYRF, NKX2-2-AS1, NOVA1-DT, NPAS1, NR0B1, NT5E, OLIG1, OLIG2, PCDH11Y, PCDH15, PCDH20, PDGFRA, PID1, PLAAT1, PLXNB3, PMP2,
PPP2R2B-IT1, PRKCQ, PRKG2, PTCSC3, RLBP1, RNU6-687P, RNU6-994P, RTP5, SCRG1, SDIM1, SLC44A1, SLPI, SNORA74, SOX10, TMEM100, TMPRSS9, TNR, TNR-IT1, UGT8, VSX1, VXN, Y RNA, ZNF365
